Set: Voice
Species: Homo sapiens
Database: Enrichr library PhenGenI Association 2021
Set type: genes mapped to variants associated with a trait
Resource: https://www.ncbi.nlm.nih.gov/gap/phegeni

Genes (23):
- CACNA2D2 (calcium voltage-gated channel auxiliary subunit alpha2delta 2)
- HACE1 (HECT domain and ankyrin repeat containing E3 ubiquitin protein ligase 1)
- ZNF483 (zinc finger protein 483)
- MTND5P30 (MT-ND5 pseudogene 30)
- LIN28B-AS1 (LIN28B antisense RNA 1)
- PDE4B (phosphodiesterase 4B)
- NR5A2 (nuclear receptor subfamily 5 group A member 2)
- LOC100129781
- RPSAP28 (ribosomal protein SA pseudogene 28)
- RPL23AP16 (ribosomal protein L23a pseudogene 16)
- THSD7A (thrombospondin type 1 domain containing 7A)
- OR11N1P (olfactory receptor family 11 subfamily N member 1 pseudogene)
- EGR4 (early growth response 4)
- LEPR (leptin receptor)
- JHY (junctional cadherin complex regulator)
- LOC101928519 (uncharacterized LOC101928519)
- NR4A2 (nuclear receptor subfamily 4 group A member 2)
- IGSF1 (immunoglobulin superfamily member 1)
- FAM9A (family with sequence similarity 9 member A)
- FAM9B (family with sequence similarity 9 member B)
- MIR8081 (microRNA 8081)
- SLC25A6P5 (solute carrier family 25 member 6 pseudogene 5)
- RNA5SP294 (RNA, 5S ribosomal pseudogene 294)
